Organism: Macaca mulatta
Source: Gene Ontology annotations
Aspect: biological process
Evidence codes: IBA biological aspect of ancestor; IEA electronic annotation

Genes annotated directly (2):
- BICD1 (BICD cargo adaptor 1): involved in, IBA
- BICD2 (BICD cargo adaptor 2): involved in, IEA; IBA

Further genes annotated to more specific terms (11):
- BBS4 (Bardet-Biedl syndrome 4)
- CCDC120 (coiled-coil domain containing 120)
- CCDC68 (coiled-coil domain containing 68)
- CEP170 (centrosomal protein 170)
- CEP170B (centrosomal protein 170B)
- CEP19 (centrosomal protein 19)
- DCTN1 (dynactin subunit 1)
- MAP1S (microtubule associated protein 1S)
- NIN (ninein)
- NINL (ninein like)
- PCM1 (pericentriolar material 1)

GO term: microtubule anchoring at microtubule organizing center
Any process in which a microtubule is maintained in a specific location in a cell by attachment to a microtubule organizing center.
Identifier: GO:0072393
Synonyms: microtubule anchoring at microtubule organising centre; microtubule anchoring at MTOC
Parent terms: is a microtubule anchoring
Child terms with annotated genes: microtubule anchoring at centrosome (11)
